Organism: Homo sapiens
Source: MSigDB 2026.2.Hs, Human Phenotype Ontology

Members (5):
ASXL1, CHST3, LMX1B, STXBP1, THOC2

Gene set: HP_FIXED_ELBOW_FLEXION
Fixed elbow flexion
Exact source: HP:0006471
